Organism: Homo sapiens
Source: miEAA, GO Annotations indirect mature

microRNAs (1):
hsa-miR-335-5p

microRNA set: cerebroside transfer activity (GO:0140340)
